Organism: Homo sapiens
Source: Alliance of Genome Resources disease annotations
Evidence codes: IAGP association of genotype and phenotype; IEA electronic annotation

Associated genes (1):
- DNM1L (dynamin 1L): implicated via orthology, IEA based on DNM1 (Sce), Drp1 (Dme) | implicated, IAGP

Disease: encephalopathy due to defective mitochondrial and peroxisomal fission 1
A syndrome that has material basis in heterozygous mutation in the DNM1L gene, and is characterized by delayed psychomotor development and has symptom hypotonia that may lead to death in childhood.
Identifier: DOID:0070347
Synonyms: DNM1L-RELATED MITOCHONDRIAL DISORDERS; EMPF; EMPF1; ENCEPHALOPATHY, LETHAL, DUE TO DEFECTIVE MITOCHONDRIAL PEROXISOMAL FISSION 1; lethal encephalopathy due to defective mitochondrial and peroxisomal fission; lethal encephalopathy due to defective mitochondrial and peroxisomal fission 1
Parent terms: is a syndrome; is a Encephalopathy due to Defective Mitochondrial and Peroxisomal Fission
